ligase activity, forming carbon-nitrogen bonds (GO:0016879)
Mus musculus, miEAA, GO Annotations indirect mature

microRNAs (1):
mmu-miR-1955-3p
